Organism: Mus musculus (genes given as human orthologs)
Source: Harmonizome dataset MPO Gene-Phenotype Associations
Set type: phenotype
Association: gene-phenotype associations from phenotyping studies of knockout mice
Measurement: association by various assays depending on phenotype

Genes (99):
- AFF1 (ALF transcription elongation factor 1)
- ASXL1 (ASXL transcriptional regulator 1)
- ATM (ATM serine/threonine kinase)
- BCL10 (BCL10 immune signaling adaptor)
- BCL11A (BCL11 transcription factor A)
- BCL11B (BCL11 transcription factor B)
- BCL2 (BCL2 apoptosis regulator)
- BCL2L11 (BCL2 like 11)
- BHLHE40 (basic helix-loop-helix family member e40)
- CARD11 (caspase recruitment domain family member 11)
- CBL (Cbl proto-oncogene)
- CCNB2 (cyclin B2)
- CCND3 (cyclin D3)
- CD247 (CD247 molecule)
- CD3E (CD3 epsilon subunit of T-cell receptor complex)
- CD5 (CD5 molecule)
- CDK6 (cyclin dependent kinase 6)
- COL10A1 (collagen type X alpha 1 chain)
- COMMD3-BMI1 (COMMD3-BMI1 readthrough)
- CTLA4 (cytotoxic T-lymphocyte associated protein 4)
- DCK (deoxycytidine kinase)
- DCLRE1C (DNA cross-link repair 1C)
- DNMT3B (DNA methyltransferase 3 beta)
- E2F4 (E2F transcription factor 4)
- ETS1 (ETS proto-oncogene 1, transcription factor)
- FAS (Fas cell surface death receptor)
- FASLG (Fas ligand)
- FLT3LG (fms related receptor tyrosine kinase 3 ligand)
- FOXN1 (forkhead box N1)
- GATA3 (GATA binding protein 3)
- GFI1 (growth factor independent 1 transcriptional repressor)
- GPR15 (G protein-coupled receptor 15)
- GRAP2 (GRB2 related adaptor protein 2)
- HAVCR1 (hepatitis A virus cellular receptor 1)
- HELLS (helicase, lymphoid specific)
- HLA-DQB1 (major histocompatibility complex, class II, DQ beta 1)
- IKZF1 (IKAROS family zinc finger 1)
- IL2 (interleukin 2)
- IL2RG (interleukin 2 receptor subunit gamma)
- IL6ST (interleukin 6 cytokine family signal transducer)
- IL7R (interleukin 7 receptor)
- ITK (IL2 inducible T cell kinase)
- JAK1 (Janus kinase 1)
- KAT6A (lysine acetyltransferase 6A)
- KITLG (KIT ligand)
- KMT2E (lysine methyltransferase 2E (inactive))
- LAT (linker for activation of T cells)
- LCK (LCK proto-oncogene, Src family tyrosine kinase)
- LCP2 (lymphocyte cytosolic protein 2)
- LIG4 (DNA ligase 4)
- LRFN2 (leucine rich repeat and fibronectin type III domain containing 2)
- MALT1 (MALT1 paracaspase)
- MAML1 (mastermind like transcriptional coactivator 1)
- MAPK14 (mitogen-activated protein kinase 14)
- MCL1 (MCL1 apoptosis regulator, BCL2 family member)
- MCM4 (minichromosome maintenance complex component 4)
- MDM2 (MDM2 proto-oncogene)
- MSI2 (musashi RNA binding protein 2)
- MYB (MYB proto-oncogene, transcription factor)
- NCAPH2 (non-SMC condensin II complex subunit H2)
- NCKAP1L (NCK associated protein 1 like)
- NFATC1 (nuclear factor of activated T cells 1)
- NFKB2 (nuclear factor kappa B subunit 2)
- NFKBIA (NFKB inhibitor alpha)
- NFKBIE (NFKB inhibitor epsilon)
- NOD2 (nucleotide binding oligomerization domain containing 2)
- NOTCH1 (notch receptor 1)
- PAX1 (paired box 1)
- PKNOX1 (PBX/knotted 1 homeobox 1)
- PNP (purine nucleoside phosphorylase)
- PRKCH (protein kinase C eta)
- PRKCQ (protein kinase C theta)
- PRKDC (protein kinase, DNA-activated, catalytic subunit)
- PTCRA (pre T cell antigen receptor alpha)
- PTPRC (protein tyrosine phosphatase receptor type C)
- RAD50 (RAD50 double strand break repair protein)
- RAG1 (recombination activating 1)
- RAG2 (recombination activating 2)
- RHOH (ras homolog family member H)
- RNF168 (ring finger protein 168)
- RNF8 (ring finger protein 8)
- RORC (RAR related orphan receptor C)
- RPL22 (ribosomal protein L22)
- SPI1 (Spi-1 proto-oncogene)
- STAT5B (signal transducer and activator of transcription 5B)
- SYK (spleen associated tyrosine kinase)
- TAP1 (transporter 1, ATP binding cassette subfamily B member)
- TBATA (thymus, brain and testes associated)
- TCF12 (transcription factor 12)
- TCF3 (transcription factor 3)
- TCF4 (transcription factor 4)
- TET2 (tet methylcytosine dioxygenase 2)
- TP53BP1 (tumor protein p53 binding protein 1)
- TPP2 (tripeptidyl peptidase 2)
- VAV1 (vav guanine nucleotide exchange factor 1)
- WAS (WASP actin nucleation promoting factor)
- XRCC5 (X-ray repair cross complementing 5)
- ZBTB1 (zinc finger and BTB domain containing 1)
- ZBTB7B (zinc finger and BTB domain containing 7B)

Set: abnormal double-negative t cell morphology
any structural anomaly of the subset of T cells found in the thymus that express neither CD4 nor CD8 (Mammalian Phenotype Ontology, MP_0002407)
Link: http://www.informatics.jax.org/searches/Phat.cgi?id=MP:0002407
